Organism: Mus musculus
Source: MSigDB 2026.2.Mm, GO molecular function

Members (9):
- Clcn2 (chloride channel, voltage-sensitive 2)
- Lrrc8a (leucine rich repeat containing 8A VRAC subunit A)
- Lrrc8b (leucine rich repeat containing 8 family, member B)
- Lrrc8c (leucine rich repeat containing 8 family, member C)
- Lrrc8d (leucine rich repeat containing 8D)
- Lrrc8e (leucine rich repeat containing 8 family, member E)
- Ttyh1 (tweety family member 1)
- Ttyh2 (tweety family member 2)
- Ttyh3 (tweety family member 3)

Gene set: GOMF_VOLUME_SENSITIVE_ANION_CHANNEL_ACTIVITY
volume-sensitive anion channel activity
Exact source: GO:0005225
